Organism: Homo sapiens
Source: Enrichr library Rummagene transcription factors
Set type: gene sets mined from supplementary tables of open-access papers
Resource: https://rummagene.com/

Genes (43):
NOTCH2, NCOA4, PAFAH1B2, PAX5, MYD88, NUP214, KAT6B, NCKIPSD, NF1, NONO, NFE2L2, NTRK3, NT5C2, NR4A3, NUMA1, NCOA2, NCOA1, PAX8, MYOCD, OMD, NFIB, PCSK7, PCM1, NOTCH1, MYH11,
NTRK1, NSD1, PBX1, NACA, NUP98, NIN, NFKB2, PALB2, PCBP1, NPM1, NDRG1, NRAS, PAX7, PBRM1, NF2, MYH9, OLIG2, PAX3

Gene list: PMC4501087-12967 2015 596 MOESM1 ESM.pdf-0-MYCN MYCN
Study: PMC4501087
